Organism: Homo sapiens
Source: Enrichr library ARCHS4 TFs Coexp
Set type: genes whose expression correlates most with the named gene across public RNA-seq samples
Resource: http://amp.pharm.mssm.edu/archs4

Genes (299):
VANGL2 MATCAP1 SALL1 ERF MLLT1 NEO1 CCDC85C TRIM28 HOXA2 PNMA6B ADAM7 DEFB118 CDH24 DPYSL3 HOXC6 ATXN2L ZMIZ1 SCRT2 KIF21B PPP5C NRXN2 CSNK1E DUSP8 AP2B1 PAX2
LDB1 FGFRL1 CNTROB SLIT1 PTOV1 ARVCF KLHL17 ACIN1 HOXB2 MAPT TAF15 SRRT LRRC4B SEPTIN3 USP22 CBARP MAST2 NSMF TMEM132A NEURL4 SPAG11A HNRNPUL1 PRR12 H1-10 SFPQ
FAM168A HOXB6 HOXC5 PLXNA1 EEF2 PSMD3 CRMP1 HOXD13 DCAF7 HOXD4 UBE2M CRACD ZNF664 B4GALNT4 HOXD3 GDI1 KHSRPP1 CPSF7 SENP3 HOXA4 RBP1 TTYH3 TSHZ1 ADGRL1 AKT1S1
PCGF2 TBC1D16 DTX4 FAM171A2 HCFC1 INTS1 HOXC4 HOXB3 MAZ SRCAP CHD4 LMTK3 POM121 LAMP5 UBA1 SKOR1 GLRA2 SYMPK YWHAE HOXA3 OTP LRFN4 CACNA1H DPYSL5 H1-0
HS6ST1 LCN10 ATP13A2 HOXB5 EMD ELSPBP1 RNASE13 TSC2 HOXD11 CADM4 SMARCD1 DCHS1 PRR23D1 NCAM1 PTCH1 NTSR1 MGAT5B MBD3 RAI1 HNRNPL SGTA AGAP1 EIF4G2 SLC6A5 L1CAM
SRRM2 LCN12 NTN1 FSCN1 KHSRP RCOR2 VSTM2L STIP1 CELSR2 NT5DC2 CELSR3 FBRSL1 TUBB3 NSD2 SF3A2 PLPPR3 DBN1 HOXC9 PA2G4P3 IGLON5 PTMS CIZ1 SUPT5H HOXA9 PRRC2A
HOXD8 BRD2 HOXA5 MDC1 GOLGA2P7 FTH1P2 SF1 RAB11B RGMA LRCOL1 HNRNPA3 LCN6 RNF187 DPYSL4 LRP3 LMNB1 BRSK2 ZNF768 BAG6 HOXA11 SELENON KHDRBS1 SBK1 PRPF19 SPAG11B
GSK3A CNOT3 HOXD10 PRRC2B WDR82 SDC3 OTOR CDC42BPB PRR36 HOXC8 BRSK1 TMEM132E SCRIB MNX1 ZNF703 EBF3 INA FOXC1 FAM168B H2AX ATXN7L3 SMARCA4 ARHGAP35 HOXA7 TRPM5
PIP4K2B TUBB2B RP11-216L13.16 HOXD9 CARM1 SLC1A5 CDK16 APBA2 SSRP1 CHD3 LBX1 RNF40 APC2 HOXC10 DEFB119 NYAP1 HOXA10 PATE1 FZR1 PTPRS CHERP CTIF ARHGAP39 NSG2 CLPSL2
ACTG1 NEFL ROBO3 DDR1 ATN1 TOMM20 MPRIP ZBTB12 KDM5C RHBDL3 MAB21L2 CNTFR SCAF1 LCN8 PRPF8 YWHAG DYNLL2 SPTAN1 AUTS2 MARCKSL1 CACNG4 UBQLN4 HOXC12 VARS1 SREBF2
SETD1A ZNF503 TRIM67 NR2F1 AKAP8L PHF5A IPO7 CELF3 UBE2S TNPO2 MTND6P3 ARHGAP33 U2AF2 STRN4 NLGN2 PTBP1 GNB1 RPL5P6 LLGL1 GANAB YBX1 BTBD2 BAHCC1 SF3B2 ILF3
GRIN2D HOXB7 FUS TAOK2 RAC3 WIZ FBXL19 HNRNPUL2 AC009336.19 SNRNP200 PPFIA3 LMNB2 SBF1 MTA1 RPRM HOXB4 EEF1G PODXL2 UBTF ZC3H7B AJAP1 AGRN CTB-50L17.10 GPRIN1

Gene set: HOXB8 human tf ARCHS4 coexpression
